protein phosphorylated amino acid binding
Arabidopsis thaliana, Gene Ontology annotations

Binding to a phosphorylated amino acid residue within a protein.

Identifier: GO:0045309
Parent terms: is a phosphoprotein binding
Child terms with annotated genes: phosphotyrosine residue binding (1); phosphoserine residue binding (3)
Aspect: molecular function
Evidence codes: IEA electronic annotation; TAS traceable author statement

Genes annotated directly (14):
- GRF1: enables, TAS PMID:10631267; IEA
- GRF10 (general regulatory factor 10): enables, TAS PMID:10631267; IEA
- GF14 PHI (GF14 protein phi chain): enables, TAS PMID:10631267; IEA
- GRF7: enables, TAS PMID:10631267; IEA
- GRF5: enables, TAS PMID:10631267; IEA
- GRF11 (general regulatory factor 11): enables, TAS PMID:10631267; IEA
- GRF13 (general regulatory factor 13): enables, TAS PMID:10631267
- GRF6: enables, TAS PMID:10631267; IEA
- AT1G22290 (14-3-3 family protein): enables, TAS PMID:10631267; IEA
- GRF3: enables, TAS PMID:10631267; IEA
- GRF8: enables, TAS PMID:10631267; IEA
- GRF9: enables, TAS PMID:10631267; IEA
- GRF12 (general regulatory factor 12): enables, TAS PMID:10631267; IEA
- GRF2: enables, TAS PMID:10631267; IEA

Further genes annotated to more specific terms (4):
NERD, VIP5, FUT11, VIP4
